# MP_ABNORMAL_PLACENTA_METRIAL_GLAND_MORPHOLOGY

Organism: Mus musculus
Source: MSigDB 2026.2.Mm, Mammalian Phenotype Ontology

any structural anomaly in the group of granular epithelial cells in the uterine muscle beneath the placenta that develops during pregnancy in rodents and some other species, but not in primates

Members (16):
Ifngr1 Adm Comt Tyrobp Il2rg Lif Prl7d1 Il15 Cbs Gab3 Hcst Calcrl Fbn1 Ifng Il11ra1 Itgb7

Exact source: MP:0010776
